Set: Anterior hypothalamic nucleus
Species: Mus musculus (genes given as human orthologs)
Database: Harmonizome dataset Allen Brain Atlas Adult Mouse Brain Tissue Gene Expression Profiles
Description: A nucleus of nerve cells in the anterior hypothalamic region. (BRENDA Tissue and Enzyme Source Ontology, BTO_0002450)
Set type: tissue
Association: gene-tissue associations by differential expression of gene across tissues
Measurement: gene expression by in situ hybridization

High expression (526):
ITGB6, AMHR2, ULK3, SPINK5, REV3L, EEF2KMT, SLC67A1, PKD1L1, DICER1, IFNE, IL27RA, GPR50, ARHGAP27, TMEM190, ZBTB5, ARL5B, SZRD1, ITGA10, TCEA3, NIPAL4, CPLANE1, LGALS12, C9orf152, CCT6B, ATXN7L3B,
IFI44L, ITIH1, CCNJ, ZNF267, CUTC, RNF186, TEX22, SLC29A3, KLHL36, SCG5, SPINT1, MMRN1, YOD1, HOXA10, THAP4, LTF, KRT8, POLDIP3, AGA, CHRM5, ASCL2, PUSL1, BAG2, MAP1S, DDX19B,
SLC37A1, RRM1, NTPCR, RXFP3, CCDC39, NAT8, FAM53C, TNFRSF13C, GALR1, ORMDL1, ADGRG1, AGBL2, KISS1R, VWC2, COX19, RD3, ASPM, COLEC11, TFAP2E, TEAD2, EPO, ZMYM5, ATOH1, AHCY, SENP7,
FAIM, TUBAL3, RNASE13, RNASE2, PHF13, PCDH18, STAG3, VAX1, MAP3K11, NR5A1, HAL, PSMG1, TRIM45, GALNS, CDH4, RPL3L, CPB2, CALCR, NKAPD1, CYP1A1, NEMP2, SIGIRR, ANKRD2, TRAPPC14, SETD5,
AMY2B, TLL2, TBC1D10C, TLX2, IPO9, ADAMTS1, OXT, HOXA4, MTX2, PRMT1, MAGOHB, HESX1, MEMO1, PRPSAP1, URI1, N4BP2L1, CISH, FTSJ3, ALPK3, CDK5RAP3, GNB3, ATP13A4, LY96, TRA2B, TFCP2,
CFAP77, TLR9, CREB1, RFXANK, NCR1, ILDR1, ODAD4, STARD3NL, GPX1, CDC7, EPCAM, FEZF1, ESR1, SHCBP1L, GTF3C2, ARHGAP4, PCDH8, TNFAIP3, METTL22, FRAT1, TOPORS, KCNK16, SART1, C4orf33, LRRC10,
TCEA2, FKBP6, PMCH, EFCAB9, TFR2, VPS13C, ARVCF, GJD4, PPAN, PRPF38A, KLHL21, MEIG1, PRSS50, CCDC15, IGFBPL1, RABIF, ASIC3, TMPRSS11A, PLAC8, FGFRL1, GALNT5, SEMA4F, CNGA4, SEC61A2, PIERCE2,
CNN2, AKR1B10, LIMK1, NAPEPLD, LIN28B, PIK3IP1, SMAD9, CTXN2, CHD1L, APBA3, HAP1, USP27X, CIRBP, TBL3, ZNF519, AVP, SLAMF1, EFNA2, CRHR2, CEBPA, PLEKHA3, VCPKMT, DDX55, DPP7, CCL24,
OR4K5, NGB, COL25A1, UBE3A, MOSPD2, PRRC2B, DERL3, GPR149, RRS1, PGRMC1, C17orf58, IL10RB, ASB7, KPRP, RFTN1, GPR17, RSPH3, NOTCH4, PACC1, RDH12, ZNF112, GNL3L, GRID1, ERG, MARCHF7,
TCF3, ALDH3B1, QPCTL, NT5C1B, TOP3A, GUCD1, PRRX1, SBSN, A1BG, SPN, TMT1A, PPP1R14C, HSD3B7, MAGEL2, DNAH1, TXNDC2, GRTP1, IRF8, SGCZ, ONECUT1, CLEC1B, KDM5A, PRPSAP2, RTL3, CPSF4,
MMP7, SLC13A5, FSCN2, ERCC3, ADCK5, ESYT3, CTH, FRMPD2, PROM1, MESD, CES3, FBXO10, KIFAP3, LRRC15, BLCAP, KAZN, PHC3, USP11, MAGEH1, CYBB, RBBP6, NPB, C18ORF21, NEU3, NAGS,
DAAM1, SLC44A2, GEMIN5, BRD1, SP4, PRG3, HSD11B1, BYSL, EXOC3L2, SH3BP5L, TRIM55, ANKRD9, DYNC2H1, DNAJB8, RS1, P3H3, NENF, ICA1L, PHRF1, CASD1, TMEM175, HSPA13, IFT27, DNTT, CATSPERG,
GLG1, GNAI2, ZFR, FBXL20, TUT1, TRH, USP29, SPMAP2, GDPD2, CEP68, IFT74, EIF4EBP1, PPM1M, IFNLR1, SHE, TBCK, SOD3, PATL2, TRIL, GPALPP1, EPB41L4B, HCRT, OIT3, EDA2R, SMTNL2,
COL22A1, NKTR, GPLD1, CPSF7, NASP, SPEF2, CADM1, CRTC3, COMMD8, SYCE3, B4GALT4, CNOT10, ADAM30, DARS2, SPINK8, EID2B, TMEM106C, BRWD1, BIRC2, NT5DC1, PLA2G4F, QRFP, PCTP, RAB8B, METTL1,
REG4, MAMSTR, ITIH3, ALOX15, ACIN1, TMEM128, SCN7A, MOV10, DEPTOR, XPC, SLC8A3, UCN3, STOX1, SIGLECL1, MOSMO, BTLA, CD163, SLC17A9, N4BP1, KHDRBS2, ADRA2A, KANSL1, ARL4A, NPR2, ALX3,
ANKRD34A, LAMA4, ZSCAN10, TNFRSF10A, GPR101, MST1, ZCCHC18, TRHR, PAK1IP1, TGDS, MRGPRE, PRF1, VTI1B, SAMSN1, DSCAM, HSF4, DMAC2L, MCM4, SDF4, NUDT16, BRINP3, DEDD, RAB9B, GABRQ, FSTL5,
VIP, LMOD3, RAD51B, DNAJC13, CYP21A2, TAC3, SMAD5, GALC, DCP1B, CAPN6, FAM20B, NDUFAF8, ZNF879, CD99L2, TGM4, PCSK1, GART, ELF1, SMC6, COL6A6, PPWD1, ADAMTS18, SLC38A10, CPA5, ETFA,
MKNK1, HPDL, AP4M1, PRSS37, SETD4, RER1, SSR1, TARBP2, APLN, RAB27B, CYP2J2, METTL2A, REG1B, NIPAL3, RAB39B, ASB15, SSH1, AQP8, RP1L1, XIRP2, SUFU, ANKRD65, EEF1B2, BMP10, RWDD2A,
SLC30A1, SSC5D, PFDN4, ECE2, CD180, GPR22, LANCL1, CSN2, CCDC138, GRIK1, MS4A5, RAB31, DISP3, LOC728392, FXYD6, TSLIG3B, BANK1, SLC5A12, CHAF1A, TMEM86A, DOCK6, TENT5A, KLF4, TXNDC5, MYCBP2,
CHSY1, RPP30, CDR2L, SLC22A24, HDGFL3, SPCS2, CCL4, ALPG, CATSPER3, HMGCLL1, FNDC9, COL4A4, POLR1D, MAGED1, GIMAP8, TEDDM1, CHD1, HBS1L, VPS72, PRPF19, CPSF4L, DDX24, MFSD2A, GCH1, TOX4,
CDHR5, WNT16, PDGFRA, NUP205, POU2F2, PRPF4, SURF4, GTF2H3, DERA, PGR, BLOC1S2, TMEM119, SOX12, VSIG2, ABCD3, ANAPC5, BSDC1, HOOK3, OTOF, CLCA2, TTC24, RPS21, CCT5, AATF, ADAM28,
RNF25

Low expression (602):
PTCD3, KRT76, PINX1, MYO1E, TNS4, SGMS2, GRAMD2A, SEC14L3, XPO4, HSD17B1, COPS9, MBD1, MZB1, SOCS4, RAB3IP, FAF1, DNA2, EGLN3, HERPUD2, TCEAL5, UEVLD, CFAP221, ABCD2, CD2, B3GALT4,
PFAS, OSR1, PACRG, ACOT4, PPP3CC, KIAA0825, TSEN54, OR11A1, BRI3, CLIC3, MANEA, ANG, UBE2Q1, TIPRL, UBE2G1, SIAH2, MRE11, POP7, KLHDC7A, USF3, IPO11, CDC42BPB, INTS6L, CAPN1, NIF3L1,
ABO, GNB5, TRIM33, LRRTM3, TBP, LRCH4, ANKRD12, ORC1, WDFY2, USP44, OR5I1, TRIM6, MLXIP, CRTAM, GPR151, CCNE1, FGFBP3, PAQR3, MAPK13, LRBA, XAF1, ACKR5, ARHGAP10, ZKSCAN3, CCDC33,
ACBD7, POLR1F, CDV3, NAALADL2, BNIP1, MYOG, BLZF1, EXOC2, ZBTB35, NUDT22, UBAC1, EIF2A, PCYT1A, MYBPHL, DTL, SUN2, PLGRKT, TG, RPS6KA3, FBXL15, KHDC4, RRAS, NFIC, PI15, WDR44,
SLC25A37, NOX1, BRPF1, HSPB2, LATS1, TTC39B, ZBTB10, PCCB, LTB, VAV2, LRRIQ3, ZNF212, PDGFB, TTC9, ZC3H4, ABHD6, AFAP1, CALN1, ADRA1D, SKIC2, GPR152, MAP1LC3A, SLC24A4, NDC80, TOB2,
OTOP2, UNC119B, SERF2, METTL24, ACVR1, PRCP, NR6A1, PRKAG1, VTI1A, UBE2D1, OVOS2P, SEPTIN5, RNF182, NQO2, ERF, PODN, ANTXR1, PDCD10, STAG1, ZNF317, PXMP4, PCDHGA6, MRGPRX1, FAM227B, TMEM69,
ZNF341, PAIP1, MS4A1, FBXW7, DUSP12, CCDC174, C11orf87, LRP4, TRAK1, SOAT1, LATS2, MAN2A1, GARIN5B, GPR150, BIRC7, URB2, TREML2, EHBP1, MEIOB, KCNG4, ASGR1, ERCC6L2, IFNGR2, BBOF1, ABCA6,
SLC36A3, SLC35C1, PCDHB16, SLC37A2, CYP2S1, PGS1, SUPT4H1, NOTCH1, UBAP1, ENO1, ATP2C1, LGI2, P3H2, CRIPT, LARP7, ANKRD33B, ADCY9, PYGO2, YTHDF1, ARHGEF28, STBD1, SLC5A6, DTD2, RBKS, COQ8A,
ECM2, ITGA5, RGS7BP, ACTR6, NAPSA, SKP2, SUCNR1, TNNC1, STAB2, MEX3C, UTP14A, SLC37A4, TRIM47, HFE, HHATL, PACSIN3, RSF1, ZNF174, ENPEP, RBAK, OR2V2, GPHB5, ACOX2, COLGALT2, FXYD3,
PEBP1, C8A, CPS1, MAPK14, WASF3, RTF2, PPP1R3D, NCAPD3, FAM151B, FUT2, GAB2, BTBD10, ARHGEF37, C1QTNF5, JAKMIP2, RNF181, PRRG1, HDAC9, CACNB4, CEP57, FLVCR1, YPEL4, MOB1B, ELP4, PAX5,
DHPS, RHOH, ZAR1, RAB23, DNAH14, TRADD, MED26, RXFP4, DPH1, TRIM16, MED23, KCNK6, WLS, WDR70, KYAT3, B4GALNT3, PATJ, IL4I1, ALG1, NLN, GRIN2A, P2RX4, BDP1, WRN, HMGCL,
LARP6, GLT8D2, GPR155, TAF1B, MKNK2, DDX4, TTC23, MCHR1, OTOP1, ARL4D, VWA3B, NPLOC4, GLT1D1, REPS2, MCM5, KIF20A, ZFP62, CPA2, RGS6, HOXC4, KLF8, SCGB1A1, CBY2, RIBC1, ATP23,
FBXO27, PHLDA2, PLS1, LOC101928220, KCNJ11, NKAP, TEP1, SCUBE1, RBPJ, SIAH3, LRIG2, CCDC42, BOP1, CDC42BPG, IGFN1, RBM46, ACY3, CCDC43, TRIM23, SORT1, ATP6AP2, SEC14L4, GLRX2, EPHX4, SEC23A,
PDGFA, KRTAP15-1, CIAPIN1, MCTS1, APOBEC2, SNF8, MAGEB18, NFIB, CENATAC, PLPP6, JMJD4, DUSP5, FUT1, MED24, ST3GAL6, CPLX3, PRR29, CFAP57, ADCY1, PRAM1, SYNDIG1L, PGAP3, TNMD, FNTB, LRCH1,
INSR, BAG5, KIF1C, SNX17, THEM6, IGFBP6, OAZ3, GNAL, SSTR3, MARK1, ATXN3, CNKSR1, FBLN5, CFAP70, TBC1D31, TMEM107, UBXN1, TP63, TOMM22, KLK14, CNTRL, NIT1, YEATS4, CYP27B1, CYSLTR1,
ARB2A, DUSP28, CCNY, TBC1D22A, COG6, FNDC4, STK39, C1orf116, MFAP4, MIP, TMEM230, MYO5B, FBXW9, GPR39, BACH2, ASAP1, NPAS3, PRKD2, KRT35, OR10W1, NUP62, GDNF, LRRC57, TIMM21, IMPA1,
PAXBP1, GAPDH, SF3B4, HAUS7, CSTF1, UNC50, DMGDH, BRAT1, GTPBP1, PABPC1, IKZF5, EIF5B, GPR12, PIK3C2A, NCF1, PIH1D1, ZNF426, KATNIP, CPD, LIG4, IKBKG, TRAF2, SLC25A46, GLRX3, UTS2R,
CFL1, PRSS36, KRT77, KLHL27, SLC3A2, KCNMB2, NYAP2, CDC37, HECW2, RDM1, LRP12, RAB11A, RIMS4, OXGR1, NUDT12, TNNI2, DIO3, LPIN3, TNFSF12, CKMT2, A4GNT, DIAPH3, JAK1, ACSS1, STEAP1,
SPICE1, HOXA6, DHX29, OTUB2, PRADC1, KRT31, WTAP, TFIP11, MIEF1, SSTR5, OFD1, ANKMY1, EFL1, TP53INP2, COIL, PRRT3, OR51F2, MREG, NSMF, NAIF1, EDARADD, POLD3, APEX1, ZNF326, RHOBTB1,
WDR89, WARS1, RHOU, CNIH4, NT5C1A, ZNF438, MTHFD2L, MICU1, ITGB4, OSM, MCCC1, GTPBP3, CCDC93, TMEM139, NUP155, COQ6, MRO, HS6ST1, EFCAB14, CDK5RAP2, GATA6, ZBTB17, GPCPD1, PHF21B, PDE7A,
DEXI, OR1M1, TIGAR, EPC2, TMEM116, CDKL4, PAN2, RAPGEF5, ARHGAP32, MKKS, KRT16, C15orf61, DPPA5, LAMTOR3, AGAP3, RWDD1, ABCA5, PIEZO2, APAF1, CCDC166, KHDRBS3, FGD3, ARHGEF5, SCUBE2, ECM1,
RNF216, OR2C1, SMCR8, LMAN2, RNASEH2B, PGCKA1, PABPC1L, MINDY2, UBALD2, PEX26, CCDC126, PPM1B, TMED6, KRT36, BCL2L15, DDIT4, CATSPER2, EN1, CCDC102A, TMEM87A, FBXO46, LMTK2, RAD52, LPAR3, GRXCR1,
PREB, KCNJ3, HSH2D, CFAP119, DENND1C, GNA13, RGS14, CENPL, RECQL, TPX2, AK9, MIDEAS, RSPO4, HHIPL2, ARHGEF19, PPM1K, PTGIS, HARBI1, AKT1S1, HEXA, PTCHD4, XPOT, OR7A17, TLK1, SOCS2,
FOXI1, PPP1R14B, ZNF780B, PRSS35, C1QTNF12, LOC101928761, SPIRE1, CCNI, CCDC85B, RNF166, PGP, MAP3K13, NRCAM, SLC12A8, MIX23, PEDS1, SOX30, PSENEN, ZNF235, IKZF2, SMIM7, OPA3, TUBD1, SYVN1, PRPH,
NPNT, STAR
